Organism: Drosophila melanogaster
Source: FlyEnrichr library GO Molecular Function 2018
Set type: genes annotated to a Gene Ontology molecular function

Genes (89):
alc Alk Aplip1 Atg101 Atg13 Atg17 Atg8a Axn ball btl Cad96Ca Cdc42 CG10702 CG11807 CG3277 CG8441 CG9044 chif CkIIalpha-i1 Cks30A Cks85A cos crb CycA CycB
CycB3 CycD CycE CycG CycJ Ddr dnt dock dome drl Drl-2 Egfr Eph et gig Glys hep htl InR lic Lk6 mask mats Mekk1 Mob2
Mob3 Mob4 Msp300 Mtl Nrk Nrx-1 Obsc par-6 Patj PICK1 POSH Pvr Rac1 Rac2 Rack1 ref(2)P Ret Rho1 RhoBTB RhoL RhoU rl Ror sev Shc
Sin1 Slmap SNF4Agamma spel1 spri sws syd Tehao Tie Tm1 tor Trap1 trbl Tsc1

Gene set: protein kinase binding (GO:0019901)
